GO term: L-glutamine:sodium symporter activity
Species: Canis lupus familiaris
Database: Gene Ontology annotations
Description: Enables the transfer of a solute or solutes from one side of a membrane to the other according to the reaction: L-glutamine(out) + Na+(out) = L-glutamine(in) + Na+(in).
Identifier: GO:0140902
Synonyms: glutamine:sodium symporter activity; sodium:glutamine symporter activity; sodium:L-glutamine symporter activity
Parent terms: is a neutral L-amino acid:sodium symporter activity; is a L-glutamine transmembrane transporter activity; is a alanine:sodium symporter activity
Aspect: molecular function
Evidence codes: IEA electronic annotation

Genes annotated directly (1):
- SLC38A7 (solute carrier family 38 member 7): enables, IEA
